Oxalosis
Homo sapiens, Enrichr library Rare Diseases AutoRIF Gene Lists

Set type: genes associated with a disease
Resource: https://amp.pharm.mssm.edu/geneshot/

Genes (104):
- FAU (FAU ubiquitin like and ribosomal protein S30 fusion)
- CLU (clusterin)
- CLC (Charcot-Leyden crystal galectin)
- HAO1 (hydroxyacid oxidase 1)
- HK2 (hexokinase 2)
- SLC13A2 (solute carrier family 13 member 2)
- MPO (myeloperoxidase)
- GLYCTK (glycerate kinase)
- RELA (RELA proto-oncogene, NF-kB subunit)
- REN (renin)
- CTNS (cystinosin, lysosomal cystine transporter)
- UMOD (uromodulin)
- BORA (BORA aurora kinase A activator)
- CASP3 (caspase 3)
- CIT (citron rho-interacting serine/threonine kinase)
- PKD2 (polycystin 2, transient receptor potential cation channel)
- ANG (angiogenin)
- SLC26A6 (solute carrier family 26 member 6)
- SLC7A9 (solute carrier family 7 member 9)
- NQO1 (NAD(P)H quinone dehydrogenase 1)
- SRC (SRC proto-oncogene, non-receptor tyrosine kinase)
- RAC1 (Rac family small GTPase 1)
- RPE (ribulose-5-phosphate-3-epimerase)
- MAL (mal, T cell differentiation protein (MAL blood group))
- VIT (vitrin)
- BAX (BCL2 associated X, apoptosis regulator)
- AGT (angiotensinogen)
- STRADA (STE20 related adaptor alpha)
- KIT (KIT proto-oncogene, receptor tyrosine kinase)
- CAD (carbamoyl-phosphate synthetase 2, aspartate transcarbamylase, and dihydroorotase)
- NUCLEOLIN (nucleolin multifunctional protein)
- GLA (galactosidase alpha)
- VIP (vasoactive intestinal peptide)
- SLC3A1 (solute carrier family 3 member 1)
- SLC13A1 (solute carrier family 13 member 1)
- AGXT2 (alanine--glyoxylate aminotransferase 2)
- PCNA (proliferating cell nuclear antigen)
- HAO2 (hydroxyacid oxidase 2)
- CA2 (carbonic anhydrase 2)
- BAD (BCL2 associated agonist of cell death)
- MYC (MYC proto-oncogene, bHLH transcription factor)
- NOX4 (NADPH oxidase 4)
- CCL2 (C-C motif chemokine ligand 2)
- EPO (erythropoietin)
- STAR (steroidogenic acute regulatory protein)
- FGG (fibrinogen gamma chain)
- EPCAM (epithelial cell adhesion molecule)
- MCC (MCC regulator of Wnt signaling pathway)
- C5 (complement C5)
- C2 (complement C2)
- PTH (parathyroid hormone)
- APRT (adenine phosphoribosyltransferase)
- TNF (tumor necrosis factor)
- CBLIF (cobalamin binding intrinsic factor)
- AIP (AHR interacting HSP90 co-chaperone)
- NSF (N-ethylmaleimide sensitive factor, vesicle fusing ATPase)
- HIF1A (hypoxia inducible factor 1 subunit alpha)
- CSK (C-terminal Src kinase)
- ACE (angiotensin I converting enzyme)
- UOX (urate oxidase (pseudogene))
- CAST (calpastatin)
- POLE (DNA polymerase epsilon, catalytic subunit)
- ATP6V1B1 (ATPase H+ transporting V1 subunit B1)
- NLRP3 (NLR family pyrin domain containing 3)
- PKHD1 (PKHD1 ciliary IPT domain containing fibrocystin/polyductin)
- ESPN (espin)
- FAS (Fas cell surface death receptor)
- EGF (epidermal growth factor)
- MAK (male germ cell associated kinase)
- SLC34A1 (solute carrier family 34 member 1)
- EGFR (epidermal growth factor receptor)
- ABO (ABO, alpha 1-3-N-acetylgalactosaminyltransferase and alpha 1-3-galactosyltransferase)
- C3 (complement C3)
- PKD1 (polycystin 1, transient receptor potential channel interacting)
- HPR (haptoglobin-related protein)
- LPO (lactoperoxidase)
- SRL (sarcalumenin)
- HP (haptoglobin)
- SAT1 (spermidine/spermine N1-acetyltransferase 1)
- FAP (fibroblast activation protein alpha)
- SRI (sorcin)
- AGXT (alanine--glyoxylate aminotransferase)
- GAN (gigaxonin)
- UBC (ubiquitin C)
- GAL (galanin and GMAP prepropeptide)
- GRHPR (glyoxylate and hydroxypyruvate reductase)
- GPT (glutamic--pyruvic transaminase)
- PTGS2 (prostaglandin-endoperoxide synthase 2)
- MGP (matrix Gla protein)
- SPP1 (secreted phosphoprotein 1)
- NRK (Nik related kinase)
- CD44 (CD44 molecule (IN blood group))
- SPINT2 (serine peptidase inhibitor, Kunitz type 2)
- ABR (ABR activator of RhoGEF and GTPase)
- AGA (aspartylglucosaminidase)
- DBT (dihydrolipoamide branched chain transacylase E2)
- CPD (carboxypeptidase D)
- TGFB1 (transforming growth factor beta 1)
- SLC26A3 (solute carrier family 26 member 3)
- HAVCR1 (hepatitis A virus cellular receptor 1)
- HOGA1 (4-hydroxy-2-oxoglutarate aldolase 1)
- CFTR (CF transmembrane conductance regulator)
- SLC26A1 (solute carrier family 26 member 1)
- G6PD (glucose-6-phosphate dehydrogenase)
